Organism: Xenopus laevis
Source: Alliance of Genome Resources disease annotations
Evidence codes: IEA electronic annotation

Associated genes (1):
- atxn10.L (ataxin 10 L homeolog): implicated via orthology, IEA based on ATXN10 (Hsa)

Disease: spinocerebellar ataxia 10
An autosomal dominant cerebellar ataxia that is characterized by gait ataxia, upper-limb ataxia, dysarthria and dysphagia, has material basis in mutation in the ATXN10 gene.
Identifier: DOID:0050960
Synonyms: ATXN10-RELATED DISORDER; SCA10; spinocerebellar ataxia type 10
Parent terms: is a autosomal dominant cerebellar ataxia
